Organism: Macaca mulatta
Source: Gene Ontology annotations
Aspect: biological process
Evidence codes: IEA electronic annotation

Genes annotated directly (3):
- GCN1 (GCN1 activator of EIF2AK4): involved in, IEA
- RNF14 (ring finger protein 14): involved in, IEA
- RNF25 (ring finger protein 25): involved in, IEA

GO term: protein-RNA covalent cross-linking repair
A process that rescues stalled ribosomes by removing the covalent cross-link between RNA and a protein.
Identifier: GO:0160127
Parent terms: is a rescue of stalled cytosolic ribosome
